Organism: Macaca mulatta
Source: Gene Ontology annotations
Aspect: molecular function
Evidence codes: IEA electronic annotation

Genes annotated directly (1):
- SLC43A2 (solute carrier family 43 member 2): enables, IEA

GO term: L-phenylalanine transmembrane transporter activity
Enables the transfer of L-phenylalanine from one side of a membrane to the other. L-phenylalanine is 2-amino-3-phenylpropanoic acid.
Identifier: GO:0015192
Synonyms: L-phenylalanine permease activity
Parent terms: is a aromatic amino acid transmembrane transporter activity; is a L-amino acid transmembrane transporter activity
